Gene list: Bicornuate Uterus
Species: Homo sapiens
Database: Harmonizome dataset DisGeNET Gene-Disease Associations
Description: The presence of a bicornuate uterus. (Human Phenotype Ontology, HP_0000813)
Link: https://www.disgenet.org/browser/0/1/0/C0266387
Set type: disease
Association: gene-disease associations curated from genetic association studies
Measurement: genetic association by data aggregation from genome-wide association and other genetic association studies

Genes (44):
FANCE, FANCD2, AFP, UBE2T, ESCO2, RAD51C, HNF1B, BRCA2, FANCC, FANCA, FREM2, FANCM, SPECC1L, RARB, SRY, MAD2L2, FANCL, ALG9, BRIP1, RAD51, DHCR7, FANCI, BRCA1, ERCC4, SLX4,
XRCC2, FRAS1, HNF4A, LRP2, SETBP1, PALB2, FANCF, ITGA8, RFWD3, STRA6, PIGN, FANCG, FANCB, MNX1, TNXB, HOXA13, SF3B4, GRIP1, CCNQ
